Organism: Mus musculus
Source: Enrichr library WikiPathways 2016
Set type: genes taking part in a curated pathway
Resource: http://www.wikipathways.org/index.php/Download_Pathways

Genes (48):
Myf6 Psma4 Gstp1 Ucp3 Eif4g2 Dazap2 Cry1 Cldn5 Ugp2 Tab2 Tubb4a Etv6 Sumo1 Azin1 Btg1 Sumo3 Ncoa4 Nr1d2 Per1 Qki Per2 Herpud1 Clock Hspa8 Tob1
Cbx3 Cry2 Nckap1 H2bc14 Stbd1 Bmal1 Erc2 Zfr Sf3a3 Rbpms Klf9 Dnaja1 Idi1 Ppp2cb HLA-DMA G0s2 Gfra1 Cebpb Ppp1r3c Nr1d1 Pura Pigf Vapa

Gene set: Exercise-induced Circadian Regulation Mus musculus WP544
